Organism: Drosophila melanogaster
Source: GTRD 18.06
Method: at least one ChIP-seq meta-cluster of the factor in the promoter, -1000 to +100 bp from the transcription start site

Bound genes (38):
Art3, brat, CG10165, CG14079, CG17544, CG18428, CG31279, CG31798, CG32369, CG34117, CG34316, CG4101, CG9147, dachs, EcR, eIF4EHP, ena, epsilonCOP, FBgn0031821, Fbw5, Ilp5, Jheh2, lace, mRpS10, Naxd,
Orai, Pal1, Pdrg1, Pex6, Polr1D, Rpn12, Sik3, Su(P), Taf5, Task6, tRNA:Arg-ACG-1-3, tRNA:Thr-AGT-1-4, Vps35

Factor: Etl1
